# ubiquitin ligase inhibitor activity (GO:1990948)

Organism: Homo sapiens
Source: miEAA, GO Annotations indirect mature

microRNAs (134):
- hsa-miR-371a-5p
- hsa-miR-1277-5p
- hsa-miR-661
- hsa-miR-34a-5p
- hsa-miR-215-5p
- hsa-miR-1260b
- hsa-miR-371b-5p
- hsa-miR-99a-5p
- hsa-miR-4318
- hsa-miR-373-5p
- hsa-miR-1285-3p
- hsa-miR-4722-3p
- hsa-miR-18a-3p
- hsa-miR-548c-3p
- hsa-miR-92a-3p
- hsa-miR-125b-5p
- hsa-miR-503-5p
- hsa-miR-24-3p
- hsa-miR-100-5p
- hsa-miR-32-5p
- hsa-miR-5588-3p
- hsa-miR-3200-3p
- hsa-miR-186-5p
- hsa-miR-484
- hsa-miR-3074-3p
- hsa-miR-1297
- hsa-miR-505-5p
- hsa-miR-6877-3p
- hsa-miR-328-3p
- hsa-miR-190a-3p
- hsa-miR-3187-5p
- hsa-miR-6512-3p
- hsa-miR-6778-3p
- hsa-miR-4693-5p
- hsa-miR-941
- hsa-miR-21-5p
- hsa-miR-7159-5p
- hsa-miR-151a-3p
- hsa-miR-1206
- hsa-miR-4482-3p
- hsa-miR-1278
- hsa-miR-183-5p
- hsa-miR-744-5p
- hsa-miR-3200-5p
- hsa-miR-6790-3p
- hsa-miR-16-5p
- hsa-miR-4766-5p
- hsa-miR-5571-5p
- hsa-miR-6872-3p
- hsa-miR-562
- hsa-miR-193b-3p
- hsa-miR-939-3p
- hsa-miR-325
- hsa-miR-764
- hsa-miR-6791-3p
- hsa-miR-5003-3p
- hsa-miR-155-5p
- hsa-miR-26a-5p
- hsa-miR-1257
- hsa-miR-6860
- hsa-miR-182-5p
- hsa-miR-6853-3p
- hsa-miR-188-3p
- hsa-miR-1229-3p
- hsa-miR-552-3p
- hsa-miR-192-5p
- hsa-miR-378c
- hsa-miR-513c-5p
- hsa-miR-615-3p
- hsa-miR-7151-3p
- hsa-miR-181b-5p
- hsa-miR-4433a-5p
- hsa-miR-150-3p
- hsa-miR-508-5p
- hsa-miR-92b-3p
- hsa-miR-335-5p
- hsa-miR-30e-5p
- hsa-miR-6727-3p
- hsa-miR-6720-5p
- hsa-miR-1976
- hsa-miR-1283
- hsa-miR-31-5p
- hsa-miR-372-5p
- hsa-miR-7159-3p
- hsa-miR-4325
- hsa-miR-4714-3p
- hsa-miR-378a-5p
- hsa-miR-4795-3p
- hsa-miR-6821-3p
- hsa-miR-7703
- hsa-miR-612
- hsa-miR-25-3p
- hsa-miR-6849-3p
- hsa-miR-324-5p
- hsa-miR-1228-3p
- hsa-miR-6829-3p
- hsa-miR-2114-5p
- hsa-miR-6504-3p
- hsa-miR-766-3p
- hsa-miR-125a-3p
- hsa-miR-892a
- hsa-miR-17-5p
- hsa-miR-3934-5p
- hsa-miR-4474-5p
- hsa-miR-5697
- hsa-miR-363-3p
- hsa-miR-124-3p
- hsa-miR-6807-5p
- hsa-miR-191-5p
- hsa-miR-221-3p
- hsa-miR-378a-3p
- hsa-miR-6747-3p
- hsa-miR-10b-3p
- hsa-miR-6819-3p
- hsa-miR-498-5p
- hsa-miR-1908-3p
- hsa-miR-5189-5p
- hsa-miR-514b-5p
- hsa-miR-4317
- hsa-miR-4272
- hsa-miR-93-3p
- hsa-miR-338-5p
- hsa-miR-3065-5p
- hsa-miR-616-5p
- hsa-miR-4279
- hsa-miR-422a
- hsa-miR-5011-5p
- hsa-miR-138-2-3p
- hsa-miR-505-3p
- hsa-miR-367-3p
- hsa-miR-3618
- hsa-miR-26b-5p
- hsa-miR-4465
- hsa-miR-6836-3p
